# MADS box family

Organism: Homo sapiens
Source: HGNC gene groups

The MADS box is a conserved sequence motif found in genes which comprise the MADS-box gene family. The MADS box encodes the DNA-binding MADS domain. The MADS domain binds to DNA sequences of high similarity to the motif CC 6 GG termed the CArG-box. MADS-domain proteins are generally transcription factors. The length of the MADS-box reported by various researchers varies somewhat, but typical lengths are in the range of 168 to 180 base pairs, i.e. the encoded MADS domain has a length of 56 to 60 amino acids. There is evidence that the MADS domain evolved from a sequence stretch of a type II topoisomerase in a common ancestor of all extant eukaryotes. References: PMID:20724380.

Members (5):
- MEF2C (myocyte enhancer factor 2C)
- MEF2B (myocyte enhancer factor 2B)
- MEF2A (myocyte enhancer factor 2A)
- MEF2D (myocyte enhancer factor 2D)
- SRF (serum response factor)

Identifier: HGNC group 1086
